E17.5 mouse brain differential gene expression after maternal LPS
Homo sapiens, Enrichr library Enrichr Users Contributed Lists 2020

Set type: gene lists contributed by users
Resource: https://maayanlab.cloud/Enrichr

Genes (336):
MAB21L1, GAB2, PLXND1, KIF1B, RASA4B, PCDHGB6, PRDM2, AGO2, MTCL2, CHD3, RBFOX2, EGR1, ABL2, DUS3L, CREB3L2, KIFC2, LCMT2, NCAM1, ATF3, FRY, CYP26B1, HEATR5B, PODXL, MYH9, XPO5,
MAB21L2, KIF21B, RPRD2, SHISA3, IGF1R, DVL1P1, KDM4B, SNRNP200, NYNRIN, COX8A, EN2, NOVA2, HIVEP2, SND1, RELN, NEO1, GAN, MID1, LAMP5, HOXB5, ARPC5L, TMEM145, EIF3CL, VWA5B2, CHAC1,
FAT4, SPAG7, GTF3C1, HSDL2, MAP3K13, ACD, HOXA5, COMMD6, SNAPC4, PBX1, DYNLRB1, NDRG2, GLRA2, TRIO, MTR, NRP2, PRR12, SMARCA4, HMBOX1, ZMYND8, SEC14L2, FOXP1, ASH1L, PAX3, TNS1,
LGI3, PRPH, RHBDL1, NFASC, PFKFB3, LAMB1, ANKRD17, SNAPC5, AFF3, LAS1L, SLC35A1, TNIK, BSN, HCFC1, PEAK1, LCAT, KIF26B, CSDC2, FOS, HCRTR1, ATG2B, SYNE2, MACF1, SLIT1, ABHD2,
APOLD1, ITGA7, ZMIZ1, GSTM1, MAP10, DVL1, DCHS1, TUBA1C, NOS1, SHOX2, HOXB3, SETBP1, HSPG2, DBI, DYNC1H1, ISLR2, BTAF1, GOLGB1, MICAL3, HSBP1, TXNIP, KIF3C, SPECC1L, SPG11, ZFP36,
CLCN2, RAB11FIP4, GSTM5, NAV1, TENM3, SNCG, KMT2D, TRRAP, SDF2, BIRC6, FRAS1, PLXNA2, NDUFB10, ADD2, CFDP1, SDHAF4, PLEKHB1, ZBTB20, PRRC2B, USP22, COL4A1, SLC4A1, HELZ, SLC30A3, ATP8A2,
GBF1, PTN, EIF4G1, ARHGAP32, NDST1, RPL14, KCNJ16, ZBTB37, CTTNBP2NL, DNAJC7, TMEM178B, TET3, PARD3, TIMP4, COL9A2, FAT3, HERC1, WDFY3, ANKRD24, MN1, HERC2, KSR2, CNN2, CHD8, SURF2,
AGAP1, PCSK9, CHD2, HIVEP3, IRS2, RPTOR, PTGFRN, LRRC45, SLC25A4, FN1, BCL11B, BARHL1, DENND6B, KMT2A, ALAS2, CMTM5, CISD1, TENM4, GALE, CCDC25, DDB1, ENDOG, SORL1, CAMSAP1, TTC28,
TLN1, SRCAP, ADD1, S100B, PCDHGC3, MAP1B, PON2, ATP2B4, MTF1, CSF1R, ARID1B, ANKRD11, IGF2R, CGNL1, KALRN, PKM, CNTNAP1, MYO18A, MYH10, AGT, SCAMP1, THBS1, COL22A1, DDX1, SLC7A10,
NRBP2, AKAP9, SH3PXD2A, VPS28, CACNA1C, LRIG1, SLC22A17, SERPINE2, GPATCH4, CAT, ARMCX4, CSF2RA, LOX, GAB4, DST, LZTS1, GRIN2B, GLG1, FASN, SNX32, SPEN, ATF7IP, PRRC2C, DUSP15, HUWE1,
SLC25A18, CELSR2, HDAC4, SPTAN1, ARHGEF12, LRP1, FOXN3, DTD1, SCRN1, ITSN1, SPCS2, SOX5, TFRC, SEC62, IDE, SESN2, FAT1, SMARCA2, POLR1A, WNK2, RASA4, SOX6, CNPY1, CREBBP, ATP13A4,
UACA, TCAF1, FOSB, PAPPA2, GATAD2B, P4HA3, GPR161, BCOR, PSMC2, NSD1, NEB, NDP, EP400, NKX2-2, MYT1L, GRIK3, CBLN1, NES, PRPF8, TENM2, RGL2, NAV2, MGAT5, RNF130, CTSL,
NCKAP5, PLXNA4, PRR14L, VPS8, ANK3, ARID1A, KAT6A, LAMC3, BACH2, KDM2A, UBR4, IGSF3, NCOA1, ROBO1, PRDM16, AHNAK, SEC16A, NFKBIZ, SNHG11, PAX2, SSH2, APC2, PHF1, KIDINS220, WASF2,
BCAS1, NBEA, SSH3, CTSV, HSD11B2, AFAP1, SLC17A6, TUBA1A, ADGRF5, EIF3C, FRMD4A
